Organism: Homo sapiens
Source: Harmonizome dataset COMPARTMENTS Text-mining Protein Localization Evidence Scores
Set type: cellular component
Association: protein-cellular component associations from automated text-mining of biomedical literature
Measurement: association by text-mining

Genes (1328):
OCLN, GJA1, TJP1, CLDN7, CLDN1, CLDN5, CDH1, CLDN4, DSP, CLDN3, JUP, DSG1, TJP2, NPHS1, GJC1, GJB1, GJB2, GJD2, DSG3, CDH2, DSG2, GJA5, CDH5, DSC2, PKP2,
GJA4, NPHS2, F11R, DSC3, CLDN16, MARVELD2, PKP1, GJB6, CGN, TJP3, CD2AP, CTNNB1, CTNND1, NECTIN1, AFDN, CLDN8, PANX1, VCL, CLDN6, CLDN11, DSC1, PARD6A, KIRREL1, PALS1, CLDN14,
CLDN18, GJA3, SRC, ALB, CLDN15, FN1, CLDN2, GJB3, CNTNAP1, CLDN10, GJA8, PATJ, PKP3, JAM3, TNF, CLDN19, PANX2, GJC2, ICAM1, AKT1, RAC1, RAC3, CDSN, MMP9, CLDN12,
MYLK, CD4, CDC42, DSG4, TGFB1, ESAM, MARVELD3, VEGFA, MPDZ, RAB13, ANGPT1, PANX3, CD81, DNAH8, PERP, PKP4, IVL, INS, CDH11, CXADR, NECTIN2, FOXP3, HGF, GJB5, IL1B,
GJC3, GUK1, YBX3, MIP, PPL, EZR, IGSF5, MMP2, CLDN9, SYNPO, ACTN4, DLG1, AQP4, FLG, ABCB1, CAV1, TMEM43, SYMPK, EGFR, GJB4, KRT18, ALPP, ALPG, ALPL, CFTR,
CLMP, AQP2, LORICRIN, MYLK3, VCAM1, VASP, CRB1, GRHL2, GFAP, FGF2, F8, JAM2, LIN7A, CRB3, CTNNA1, EPHA2, GJD3, TGFB3, PTPN11, PARD3, MSN, AMOT, CD79A, CTTN, TRPC6,
KRT8, NOS3, ENO2, FTL, FTH1, HBA1, POPDC1, ANGPT2, HBA2, CCL2, RDX, NFASC, MARCHF7, KRT3, CD34, AQP5, TF, NOTCH1, EFNB1, TLR4, EPHB4, KNG1, IQGAP1, KRT14, CD44,
EVPL, CTLA4, MAPK14, CNTN1, SLC2A1, PLEKHA7, ABCG2, KRT7, MET, AQP3, TIAM1, IL6, CASK, CASP3, IL10, SCN5A, ACE, PTPN12, HRAS, NCAM1, ZYX, RAPGEF2, SLC25A16, CTNND2, PTPRD,
CXCL8, PPBPP1, MICALL2, CLDN17, SELE, CTNNA3, CDH18, HNF4A, CDX2, PTPRN2, JUN, EPB41, KAZN, CALM2, CALM3, CALM1, TLR2, HBEGF, PVR, FGF1, IGF1, ARHGEF18, ERBB2, PCNA, JAML,
CD40, PNN, DPP4, VWF, LRP2, PKD1, KLK5, PXN, TP53, KLK7, KRT1, WT1, LIM2, KIRREL3, ARVCF, FYN, AMOTL1, RPE65, KRT10, KRT12, CLDN25, LEF1, CCM2, PDZK1, ITGAM,
MAGI2, DNM2, WNK4, ZEB1, CALCOCO2, TFF3, LIN7C, LRPAP1, DDN, RAC2, EFNA1, TSLP, SCRIB, XIRP1, MGAM, CDH13, CCND1, FBXO7, CD9, ILK, KIRREL2, CALCA, CADM1, MUC5B, MBTPS1,
KRT20, EPHB2, BEND3, AREG, PTGS2, SPINK5, NHERF1, IL1A, MPP3, AFP, SI, PTPRM, IL2, PTH, MARK2, TG, COL17A1, MAGI1, ACP3, LMX1B, CLDN20, PPHLN1, ANK3, CELSR1, AJUBA,
MMP7, PARD6B, NEXN, YES1, MUC2, KRT5, XIRP2, RASGEF1C, TIMP1, KRT19, PTPN3, ILDR1, CD68, THY1, NF2, CD86, TNFRSF18, ST14, S100A4, EPPIN, CSN1S1, GSTA4, EFNB2, ZHX2, GSTA2,
GSTA1, BMP4, ANK1, GSTA3, RAPGEF3, ZEB2, CSF2, MAEA, FBXO2, BEND5, FAT1, KCNA5, DNTT, TAC1, MAL2, DES, AVP, NISCH, CD151, EPHA3, ITGAL, CD69, PRSS8, ESR1, PCDH17,
ITGB2, GCG, EEA1, DLG4, SAMTOR, C15orf32, C6orf62, TFRC, LSR, ILDR2, KRT13, ITGB4, CDH6, CD40LG, CEACAM1, PARD3B, CDH4, GAL3ST1, ADCY2, PTGER4, ANXA2, FGF7, PCDH12, F2RL1, PLG,
LY6D, SCARB1, ABCC4, ITGA6, P2RX7, CALB2, STK11, TBX1, ACTG1, TIMP2, ATP1B1, RND3, AHNAK, CSK, SEBOX, TNFRSF1B, YAP1, EPHA5, DCHS1, DMPK, PTPRJ, STAT3, SMAD2, PIGR, PLAT,
SNAI1, JAG1, TAP1, MUC1, KRIT1, PCDH9, ITGB1, PVALB, FLOT1, THBD, SYP, MYO9A, MMP14, SOX18, SST, GJA9, FASLG, CAT, SRRM1, GLB1, RAP1A, ANPEP, VEZT, CD80, ANXA5,
LGALS3, KLF4, PRF1, PTEN, ACTB, EPHA7, APC, STOM, GDNF, CRB2, FAT4, KLK6, VANGL2, NECTIN3, PAX6, UPK3A, KRT4, MPO, FSCN1, ALPI, IL13, PLAU, TNFRSF1A, POMC, SERPINI2,
EXOSC1, DEFB129, DEFB106A, TRIM10, IL36B, SNRNP35, HEPACAM, FOS, MCAM, RLBP1, LAMB2, AMOTL2, RAB11A, CGNL1, KDR, REN, MYO5B, EDN1, EPHB3, JCAD, NT5E, MOG, IGF1R, SMAD4, GUCY2C,
CRTAM, DBN1, RHOC, NPS, PCDH11X, KCNJ10, THBS1, SHROOM2, LPP, NES, TAT, AQP8, TPM1, ESPN, CCR2, SOX12, GJB7, FLT1, NHS, GATA4, MAPK3, ITGA4, PDSS1, EPHA4, DAG1,
FGFR1, OLFM3, NPR1, LRRC7, TNNI3, ASL, TLR3, PCDH11Y, WTIP, CSN2, EPHA1, DECR1, SLC2A2, LATS1, FERMT2, DMD, PRKD1, EVL, DDR1, TEAD4, EDNRA, MUC16, L1CAM, KCNJ1, NOD2,
SRF, NGF, ALCAM, SLC16A1, VIP, AQP1, MMP3, GNRH1, SOD2, AQP6, ANKK1, YBX1, TRPV1, RICTOR, ICAM3, CDKN1B, SIPA1L3, RALGPS1, TSPO, SHH, TLR5, CLN5, MAPK8, RAP1B, RNGTT,
P2RY2, RIC1, IL4, NEDD4, VASH1, CXCL12, RPTN, FUT4, PGF, TTN, PTS, GSK3B, CHAT, MAP2K2, CCN2, MMP1, ATP11A, IFNA1, ERVW-1, ITGAE, ISL1, ITGA5, KCNK17, CXCL10, BHLHA15,
LGALS1, MBTPS2, EPS8, LLGL2, SCN8A, PTPN13, ADAM17, BCHE, ECT2, NHERF2, SLC26A4, PKD1P6, SELP, MBP, TRPV4, B3GAT1, PALLD, GCM1, TYRO3, TERT, TH, SCN3A, KCNAB3, CLDN22, BMP2,
HLA-B, EPB41L2, PSEN1, MYD88, ARHGAP1, PTPA, SLC12A2, PRKCA, CD58, VEGFD, CDKN1A, SPP1, MYOCD, ATP7B, MTOR, ARF6, PMP22, CHST8, FGFR2, RAPGEF1, ARHGEF11, SMAD3, PRKN, CNTN2, ROCK1P1,
ATXN3L, SOX9, CDX1, CCL5, RAB3D, NUMB, KRAS, WFDC13, BSG, RAPGEF6, SEMA3A, IL15, ANXA9, SMURF1, NPPC, CDH10, NPPA, CRK, DLL4, MYO7A, ITGA3, ABCC1, SLC22A8, ROCK1, ESRP1,
PICK1, TIMCC, ABCC2, NKX2-5, LYZ, COL8A2, TGM1, SPINT1, HLA-C, TRAF4, PGR, LALBA, ASS1, WNT1, AHR, CDON, EPCAM, PDPN, RET, CCL3, NRAS, MB, KCNQ4, LNX1, GLUL,
CCDC85C, PDZK1IP1, VAV2, CD226, NR3C1, CASR, TM4SF5, FGFBP3, ACTR3, SLC5A4, CLCNKB, SLCO1A2, CHRM1, NPHP1, LYVE1, MAPK9, KCNA2, TACSTD2, CXCL2, ATP7A, TMEM204, CLEC14A, SOX17, ITGB3, ROCK2,
CCR6, CD209, EPB41L1, PPARG, PKN1, HAPLN3, ARHGEF2, CD24, CDH17, CYP1A1, TNNT2, CACNG2, MGAT3, STEAP1, CD200, MARCKS, PTPRK, CTNNAL1, CCR5, GDF9, RNF182, PXDNL, SIRPA, STX2, CLEC4F,
BNC1, WASL, CBL, SH2D4A, ICAM2, EDA, ATP1A4, PPP1R12A, LCT, CDH7, CNOT2, G6PC1, RACK1, GZMB, UPK2, KRT81, CRYGA, TP63, TRPM6, ITGA2, TUBA1A, NEDD4L, FLOT2, PTPRC, SLC35F2,
RARA, AGTR2, CNR1, FGF4, DENND6A, NRAP, HLA-G, ATP12A, SHROOM3, EHF, ATP4A, CSH1, KRTAP3-2, RHBDD3, KLK14, VSIG1, MPZ, KCNN4, GATA6, CDH19, STRN, SELL, PODXL, CTSL, MAPK1,
IFNG, GGT1, ATP2A2, HCN4, MRPS7, CD99, MYO9B, PRX, IQGAP3, XPNPEP1, FAT3, DST, KLRK1, CDC42BPG, PCDHB3, UBE3A, WNT11, MSLN, FOXC2, KLHL20, PTPRB, CDK4, PTPRS, BSN, AXIN1,
MYH6, CADM3, CSH2, SLC9A3, HMOX1, MYH2, SORBS1, PRKD3, PLAGL1, EPAS1, CALB1, ACHE, ANXA1, ARPC1A, TBX5, CRKL, PKD2, PAK1, CAV2, STX8, CACNA1C, FSHR, YOD1, EXTL1, CAMSAP3,
C4B, AIPL1, CSRNP3, CDH3, GNA12, BSPRY, WWC1, LIMA1, PTP4A1, PLCE1, PLS1, SMPDL3B, OVOL1, PLEKHH2, SLC15A1, CACNG1, TTR, GUCY2D, PLXNA1, RASSF6, PLEKHA1, BSND, UBN1, GPR158, RANGRF,
SH2D5, MYOZ1, CFAP251, PLEKHA2, ARHGAP17, EMP1, KCTD7, GPR155, POPDC3, FLNC, PDGFC, ARL4C, SDK1, SETD7, MAFB, NR3C2, CMIP, TEP1, IGSF11, SCN1B, KLF2, ARHGAP30, ADAM22, F2RL3, ELP5,
HYAL3, ACTC1, MIR212, POPDC2, POU3F4, ELL, CSRP3, PPP2R1A, ALPK3, CERCAM, RALGAPA1, AKR7A3, FRMPD2, RCCD1, ELF3, COL13A1, MAP2K7, CLIC5, TECTA, MYH9, DEFB106B, TGFBR1, KIFC3, RAB25, ARHGAP31,
KCNH1, ETV5, MICALL1, NEB, SV2B, TCF21, PDLIM3, VILL, PDGFD, CRIM1, CREB5, ZHX1, RPGRIP1, SEMA3B, MYPN, GLDN, TNKS2, ARHGAP5, SGCD, CALR, TLR1, CCL11, PPBP, TFF2, PJVK,
DKKL1, VPS16, ABRA, PIK3R1, MUC6, KCNJ2, PGM5, TNNT1, KCNE2, PPP1R14A, ANXA6, BASP1, RBBP7, A4GALT, GPD1L, SPTBN4, CDK12, NET1, DLC1, CKAP4, GALNT12, PLA2R1, COX6C, PRPF40A, STS,
PLXNA2, ATP1A2, ATP1A3, CCT8, PDSS2, CCL8, EHD3, MYO1E, TNS2, CTSC, PDE4D, MYO1C, XPR1, COL4A5, LUZP6, SLC10A3, IRX2-DT, ADGRV1, WIPF2, KCNMA1, CFL1, MRO, AKTIP, FHOD1, CMAS,
SRA1, KCNQ1, IRF6, SOX11, TDO2, PLPP3, FGD1, NLGN3, COL4A3, GPC1, CEACAM6, MELTF, PCDH15, EDF1, MAP4K2, INF2, SH3GL1, KCNIP4, NRCAM, SUB1, KCNA1, GUSB, VDR, HBP1, IFITM2,
WHRN, SOX4, SLC6A1, MIR21, PIP, DEFA6, PARD6G, MIR31, FAU, TMCC2, MAF1, CD99L2, CPM, FOXA2, SMARCAL1, PHB1, KRT76, ABCA6, ADD2, GKN2, KRT73, KRT16, TBK1, KRT86, MFGE8,
SEPTIN2, ME2, KRT71, SCN4A, COL7A1, PCDH20, OTOR, FAAH, CRNN, KCNAB2, KCNIP2, KCNJ4, VSX1, A2ML1, ATP2C1, SPTBN1, GIPC1, MAG, SNRNP200, ME1, VAMP5, CEP290, TPBG, GAB1, GJD4,
FLRT2, TRIP6, ATP2A1, CRYAB, ARMCX1, DLG5, SERPINE2, NTN1, MACF1, USP9X, TBX2, CMYA5, FRMD5, HAVCR2, CDY2A, PTPRZ1, CTTNBP2NL, PPP1R9B, SETD6, GLS2, CDH20, GDF5, SSX2IP, ANKRD23, ARHGEF7,
AK7, RPS6, GRHL1, MAP4, IQGAP2, OTOS, RRAS2, ARHGAP24, ANK2, KRT9, PRICKLE4, ME3, LIMS2, CA8, NHSL1, NHSL2, FBN1, PTGDR, COLQ, GLS, PCDHA1, LIMS3, CSRP2, TNS1, OBSL1,
SLC16A7, DDX47, DSPP, CLTA, SPTAN1, EPS8L1, TST, FLT3, KANK2, NCR1, EPN3, OBSCN, TMEM59, LIMD1, RTN4R, LEFTY1, CXCR5, EMD, NEUROD1, SOST, BTG1, KDELR1, SLC1A3, TCHH, EIF4A1,
MEOX1, HSPB2, AGPS, PLP1, FZD7, TLN2, EFNA5, OXTR, EIF4G2, CSTA, MIR130B, EDNRB, YWHAH, ADAM15, KLK13, PCDH18, CDK2, CDHR1, S100B, CLEC2A, DBI, PDGFB, IL3, KRT80, ICOSLG,
CSF1R, STARD7, SUSD2, RTN4, NTF4, XCL2, MAP2, KCNN3, LDLRAD4, KRT74, OPN4, CLK3, UTRN, SLC4A4, PCDH7, BHLHE22, IDO1, SCNN1G, SLC1A2, MAPT, FXR1, UPRT, HSPA4, SELENOS, SP8,
FGD5, CRYBB2, GUCA2A, MDH2, CPAMD8, MYOT, FLRT1, MDH1, PTPN1, EDAR, LEFTY2, SNTB1, SYBU, GAD2, MYO5C, CD27, RASSF8, KCNC4, TCF7L1, CARD6, CHGA, OSM, RAET1G, TMPO, CXCL9,
SLC15A2, ADSL, TENM1, ACTA1, SPTB, KIF13B, CAV3, SNAI2, ATP1A1, S100A10, HAND2, EIF4A2, FOXK1, S100A14, SHOC2, FOXN1, DLG3, IRX6, CD38, OCM, TLE6, PCK2, IL34, PCK1, ABLIM3,
CD47, MYOM2, CCL20, SHKBP1, AGAP2, EXOC3, ARSA, CCN3, CRX, GRHL3, RNPS1, CEACAM5, GYPC, LMNA, GABRA6, RASSF10, OCM2, PGRMC1, CEACAM7, FRY, HTR1E, MGAT5, CD200R1, CDHR2, USP30,
MARCHF2, ARHGAP35, PARVA, NEK6, TRPC3, KITLG, APLNR, MIA, TBX18, ANKRD2, CD59, CACNB2, MAL, USP47, ARHGAP12, CBARP, PCDH10, DNAJB1, AMELX, USP3, CCR7, FGF9, PKIA, PKN2, HPN,
PCDH1, CACNA1G, ICOS, ADD1, CLRN1, RYR2, AMELY, NALCN, CDH23, TMEM47, MYO6, PLXNB2, ADRA1D, LRRN1, STX3, ASTN1, LCK, POLE2, TCF12, RBPJ, HOXD3, HMGA2, HES1, KIR2DL4, LDB3,
SCNN1B, BICC1, PTCH1, NRG1, SMOC2, CAB39, PRG2, CCK, LIX1, CDH15, NHERF4, PCDHGA10, ARID4A, MYO1B, ACAN, DBT, ADD3, NIPAL4, SGCB, CCN1, RASD1, TMC6, SERPINB3, KCNN2, ADAM12,
NANOS3, MIR15B, TGFBI

Gene set: cell-cell junction
A cell junction that forms a connection between two cells; excludes direct cytoplasmic junctions such as ring canals. (Gene Ontology, GO_0005911)
